Disease: hyperprolinemia type 2
Species: Danio rerio
Database: Alliance of Genome Resources disease annotations
Description: A hyperprolinemia that has material basis in homozygous or compound heterozygous mutation in the pyrroline-5-carboxylate dehydrogenase gene on chromosome 1p36.
Identifier: DOID:0080543
Synonyms: 1 alpha pyrroline-5-carboxylate dehydrogenase deficiency; 1-pyrroline-5-carboxylate dehydrogenase deficiency; deficiency of pyrroline-5-carboxylate reductase; HPII; hyperprolinemia type II; HYRPRO2
Parent terms: is a autosomal recessive disease; is a hyperprolinemia
Evidence codes: IEA electronic annotation

Associated genes (1):
- aldh4a1 (aldehyde dehydrogenase 4 family, member A1): implicated via orthology, IEA based on ALDH4A1 (Hsa), Aldh4a1 (Mmu), P5cdh1 (Dme)
